Organism: Homo sapiens
Source: GenCC gene-disease validity submissions

Genes (1):
- KIT (KIT proto-oncogene, receptor tyrosine kinase): supportive (autosomal dominant, Orphanet) PMID:11505412

Disease: nodular urticaria pigmentosa
Identifier: MONDO:0015556
